Organism: Escherichia coli K-12
Source: Gene Ontology annotations
Aspect: cellular component
Evidence codes: IBA biological aspect of ancestor; IDA direct assay

Genes annotated directly (4):
- kdpB (K(+) transporting P-type ATPase subunit KdpB): part of, IDA PMID:28636601; IBA
- kdpA (K(+) transporting P-type ATPase subunit KdpA): part of, IDA PMID:28636601; IBA
- kdpF (K(+) transporting P-type ATPase subunit KdpF): part of, IDA PMID:28636601
- kdpC (K(+) transporting P-type ATPase subunit KdpC): part of, IDA PMID:28636601; IBA

GO term: potassium ion-transporting ATPase complex
Protein complex that carries out the reaction: ATP + H2O + K+(out) = ADP + phosphate + K+(in). It is a high affinity potassium uptake system. The E. coli complex consists of 4 proteins: KdpA is the potassium ion translocase, KdpB is the ATPase, and KdpC and KdpF seem to be involved in assembly and stabilization of the complex.
Identifier: GO:0031004
Synonyms: Kdp system complex
Parent terms: is a cation-transporting ATPase complex
